Cornelia de Lange syndrome
Danio rerio, Alliance of Genome Resources disease annotations

A syndrome that is characterized by slow growth before and after birth, intellectual disability that is usually severe to profound, skeletal abnormalities involving the arms and hands, and distinctive facial features.

Identifier: DOID:11725
Synonyms: BDLS; Brachmann De Lange syndrome; CDL; CDLS; de Lange's syndrome; de Lange syndrome
Parent terms: is a monogenic disease; is a chromosomal disease; is a intellectual disability; is a syndrome; is a Multiple Abnormalities
Child terms with annotated genes: Cornelia de Lange syndrome 6 (1); Cornelia de Lange syndrome 1 (2); Cornelia de Lange syndrome 2 (3); Cornelia de Lange syndrome 3 (1); Cornelia de Lange syndrome 4 (3); Cornelia de Lange syndrome 5 (1)
Evidence codes: IEA electronic annotation; TAS traceable author statement

Associated genes (10):
- hdac8 (histone deacetylase 8): implicated, TAS PMID:30239720
- mau2 (MAU2 sister chromatid cohesion factor): implicated via orthology, IEA based on MAU2 (Hsa)
- nipbla (NIPBL cohesin loading factor a): implicated via orthology, IEA based on NIPBL (Hsa); IEA based on NIPBL (Hsa), Nipped-B (Dme)
- nipblb (NIPBL cohesin loading factor b): implicated via orthology, IEA based on NIPBL (Hsa); IEA based on NIPBL (Hsa), Nipped-B (Dme) | implicated, TAS PMID:24136230
- pds5a (PDS5 cohesin associated factor A): implicated via orthology, IEA based on Pds5a (Mmu)
- rad21a (RAD21 cohesin complex component a): implicated, TAS (hi2529Tg) PMID:25378554; TAS PMID:25378554 | implicated via orthology, IEA based on MCD1 (Sce)
- rad21b (RAD21 cohesin complex component b): implicated via orthology, IEA based on MCD1 (Sce)
- rad21l1 (RAD21 cohesin complex component like 1): implicated via orthology, IEA based on MCD1 (Sce)
- smc1al (structural maintenance of chromosomes 1A, like): implicated, TAS (hi1113aTg) PMID:29860495
- smc3 (structural maintenance of chromosomes 3): implicated, TAS PMID:25378554

Further genes annotated to more specific terms (3):
brd4, smc1b, smc1a
